Compound: Cyperquat chloride
Species: Homo sapiens
Database: DSigDB
Evidence: text mining of abstracts

Genes named with it (25):
- ABCA1 (ATP binding cassette subfamily A member 1): PMID 21434327, 21434327, 21562285, 21549720, 21827489, 20963499
- ATP8A2 (ATPase phospholipid transporting 8A2): PMID 23823941, 21415535, 22427795, 23323755, 21858208, 23790897
- AURKB (aurora kinase B): PMID 22622131, 24067927, 22019741, 23982114, 23982114
- BCL2 (BCL2 apoptosis regulator): PMID 24262172, 19931250, 20304020, 23533492, 21723922, 21705974
- CASP3 (caspase 3): PMID 24478041, 24345573, 20304020, 23533492, 21723922, 23201480
- CYCS (cytochrome c, somatic): PMID 22750587, 20547144, 20304020, 20686228, 24395092, 21349320
- CYGB (cytoglobin): PMID 23831208, 24799337, 23984327, 23106957, 20345925
- CYP2C8 (cytochrome P450 family 2 subfamily C member 8): PMID 23843878, 23984327, 23106957, 23106957, 23106957, 20345925
- GCH1 (GTP cyclohydrolase 1): PMID 21798732, 24204389, 22546197, 22309831, 24586273, 23441691
- HMOX1 (heme oxygenase 1): PMID 23238575, 23238575, 24930399, 24930399, 24932697, 24932697
- LDHA (lactate dehydrogenase A): PMID 23831208, 21827489, 24993693, 19857566, 21237255, 22664423
- MAOB (monoamine oxidase B): PMID 23723572, 23723572, 22281418, 22281418, 23984327, 19931335
- MRPL23 (mitochondrial ribosomal protein L23): PMID 23743630, 24173167, 21091473, 21152247, 20156526, 23409128
- MTOR (mechanistic target of rapamycin kinase): PMID 24797334, 22513717, 24067927, 24326530, 24726895, 23997112
- PALS2 (protein associated with LIN7 2, MAGUK p55 family member): PMID 23280820, 22869353, 21818119, 21434327, 23743630, 24351912
- PARK7 (Parkinsonism associated deglycase): PMID 21745139, 23790897, 22555455, 20823569, 24047115
- PLXNA2 (plexin A2): PMID 23303678, 21605667, 21697722, 21606177, 19833842, 23169611
- ROS1 (ROS proto-oncogene 1, receptor tyrosine kinase): PMID 22474505, 22750587, 19851865, 24932697, 21349320, 24411708
- SLC22A1 (solute carrier family 22 member 1): PMID 20883471, 22415520, 20381614, 23303678, 23831208, 23831208
- SLC22A2 (solute carrier family 22 member 2): PMID 23709117, 23709117, 22415520, 23709238, 23303678, 23034939
- SLC22A3 (solute carrier family 22 member 3): PMID 22543277, 22543277, 23709238, 23709238, 23303678, 23303678
- SLC29A4 (solute carrier family 29 member 4): PMID 21816955, 23255610, 23255610, 23255610, 22562044, 20592246
- SLC47A1 (solute carrier family 47 member 1): PMID 21613419, 21613419, 20883471, 20883471, 22149660, 22543277
- SLC47A2 (solute carrier family 47 member 2): PMID 22149660, 22419765, 23785176, 23303678, 22072731, 24026623
- SLC6A3 (solute carrier family 6 member 3): PMID 22281418, 22206971, 22271821, 23884410, 23322189, 20156526
